Organism: Rattus norvegicus
Source: Alliance of Genome Resources disease annotations
Evidence codes: IEA electronic annotation

Associated genes (1):
- Hpd (4-hydroxyphenylpyruvate dioxygenase): implicated via orthology, IEA based on HPD (Hsa), Hpd (Dme), Hpd (Mmu)

Disease: tyrosinemia type III
A tyrosinemia that has material basis in deficiency of 4-hydroxyphenylpyruvate dioxygenase disrupting the break down of tyrosine.
Identifier: DOID:0050727
Synonyms: 4 hydroxyphenol pyruvic acid oxidase deficiency disease; 4-hydroxyphenylpyruvate dioxygenase deficiencies; 4-hydroxyphenylpyruvate dioxygenase deficiency; 4 hydroxyphenylpyruvate dioxygenase deficiency disease; 4-hydroxyphenylpyruvic acid oxidase deficiency; hereditary tyrosinemia, type III
Parent terms: is a tyrosinemia
